# Glial cell, Sympathetic ganglion

Organism: Homo sapiens
Source: CellMarker 2.0
Tissue: Sympathetic ganglion
Condition: normal

Marker genes (2):
- GFAP (glial fibrillary acidic protein): experiment (PMID 2175869)
- S100A1 (S100 calcium binding protein A1): reported as S100; experiment (PMID 2175869)

Cell Ontology: CL:0000125
Papers: c-fos protein-like immunoreactivity in cultured human glial cells. Neuroscience research 1990 (PMID 2175869)
